paraventricular organ
Danio rerio, Alliance of Genome Resources curated wild-type expression

Diencephalic nucleus which is located anterior to the caudal tuberal nucleus and contains tyrosine hydroxylase immunoreactive CSF contacting bipolar cells.

Identifier: ZFA:0000475
Synonyms: PVO
Parent terms: is a diencephalic nucleus; part of caudal tuberculum
Aspect: zebrafish anatomy

Genes expressed here (31):
- ar (androgen receptor): (Adult, RNA in situ) PMID:18816841
- chl1a (cell adhesion molecule L1 like a): (Pharyngula:Prim-25, RNA in situ) PMID:32902807; (Hatching:Long-pec, RNA in situ) PMID:32902807; 1 more
- col15a1b (collagen, type XV, alpha 1b): (Pharyngula:Prim-5, RNA in situ) PMID:20549708; (Pharyngula:Prim-15, RNA in situ) PMID:20549708; 1 more
- cyp19a1b (cytochrome P450 family 19 subfamily A member 1b): (Adult, immunohistochemistry) PMID:15803511
- ddc (dopa decarboxylase): (Juvenile:Days 30-44, RNA in situ) PMID:20017209
- dre-mir-153a (microRNA 153a): (Adult, RNA in situ) PMID:17711588
- dre-mir-221 (microRNA 221): (Adult, RNA in situ) PMID:17711588
- dre-mir-222 (microRNA 222): (Adult, RNA in situ) PMID:17711588
- fezf2 (FEZ family zinc finger 2): (Adult, RNA in situ) PMID:19524703
- gad1b (glutamate decarboxylase 1b): (Adult, RNA in situ) PMID:19673006
- gfod1 (Gfo/Idh/MocA-like oxidoreductase domain containing 1): (Adult, RNA in situ) PMID:32197942
- gfod2 (Gfo/Idh/MocA-like oxidoreductase domain containing 2): (Adult, RNA in situ) PMID:32197942
- grm1a (glutamate metabotropic receptor 1a): (Adult, RNA in situ) PMID:23047810
- grm5a (glutamate metabotropic receptor 5a): (Adult, RNA in situ) PMID:23047810
- grm8a (glutamate metabotropic receptor 8a): (Adult, RNA in situ) PMID:35769333
- grm8b (glutamate metabotropic receptor 8b): (Adult, RNA in situ) PMID:35769333; (Pharyngula:Prim-15, RNA in situ) PMID:35769333
- htr1aa (5-hydroxytryptamine receptor 1A a): (Adult, RNA in situ) PMID:18839395
- htr1ab (5-hydroxytryptamine receptor 1A b): (Adult, RNA in situ) PMID:18839395
- htr1d (5-hydroxytryptamine receptor 1D): (Adult, RNA in situ) PMID:18839395
- mir34a (microRNA 34a): (Adult, RNA in situ) PMID:17711588
- nos1 (nitric oxide synthase 1 (neuronal)): (Adult, RNA in situ) PMID:28951000
- opn5 (opsin 5): (Adult, RNA in situ) PMID:27167972
- otpb (orthopedia homeobox b): (Adult, immunohistochemistry) PMID:33758225
- pink1 (PTEN induced kinase 1): (Adult, immunohistochemistry) PMID:20600915
- ppp1r1b (protein phosphatase 1, regulatory (inhibitor) subunit 1B): (Adult, immunohistochemistry) PMID:27540357
- prune2 (prune homolog 2 with BCH domain): (Adult, RNA in situ) PMID:28300657
- slc2a3a (solute carrier family 2 member 3a): (Adult, RNA in situ) PMID:31507372
- slc6a3 (solute carrier family 6 member 3): (Juvenile:Days 30-44, RNA in situ) PMID:20017209; (Hatching:Long-pec, RNA in situ) PMID:15845104; 1 more
- slc6a4b (solute carrier family 6 member 4b): (Adult, RNA in situ) PMID:18839395
- th (tyrosine hydroxylase): (Hatching:Long-pec, RNA in situ) PMID:15845104; (Juvenile:Days 30-44, RNA in situ) PMID:20017209; 6 more
- th2 (tyrosine hydroxylase 2): (Larval:Day 5, RNA in situ) PMID:20600915; (Larval:Day 5, RNA in situ) PMID:19603179; 5 more
